# intellectual developmental disorder with dysmorphic facies and behavioral abnormalities

Organism: Homo sapiens
Source: GenCC gene-disease validity submissions

Genes (2):
- PRMT9 (protein arginine methyltransferase 9): limited (autosomal recessive, Ambry Genetics)
- FBXO11 (F-box protein 11): definitive (autosomal dominant, Ambry Genetics); strong (autosomal dominant, Labcorp Genetics (formerly Invitae)) PMID:27620904 PMID:28097321; definitive (autosomal dominant, G2P) PMID:27620904 PMID:30057029; strong (autosomal dominant, PanelApp Australia) PMID:29796876 PMID:30057029

Identifier: MONDO:0060760
